MRPS23 (Homo sapiens): relations recorded in curated interaction databases

MRPS23 interacts with AATF (BioGRID) [PMID 31363146]; ABT1 (BioGRID) [PMID 33961781]; ACAD9 (BioGRID) [PMID 32877691]; ACE2 (BioGRID) [PMID 36057605]; AGO1 (IntAct) [PMID 17932509]; AGPS (BioGRID) [PMID 31536960]; AIFM1 (IntAct/BioGRID) [PMID 29568061]; ALYREF (IntAct/BioGRID) [PMID 30833792]; AMOT (IntAct/BioGRID) [PMID 24981860]; AMOTL1 (BioGRID) [PMID 24981860]; AP4M1 (IntAct/BioGRID) [PMID 26496610]; ARHGEF15 (IntAct/BioGRID) [PMID 32203420]; ARMC8 (BioGRID) [PMID 29911972, 33961781]; ATAD3A (IntAct) [PMID 22453275]; ATAD3B (IntAct) [PMID 22453275]; ATG12 (IntAct) [PMID 17353931]; ATG16L1 (BioGRID) [PMID 30196744]; AUH (BioGRID) [PMID 32877691]; AURKAIP1 (IntAct/BioGRID) [PMID 29568061, 32737313]; BAP1 (BioGRID) [PMID 35446349]; C1QBP (BioGRID) [PMID 22904065, 32877691]; C8orf33 (BioGRID) [PMID 35271311]; C8orf82 (BioGRID) [PMID 32877691]; CAND1 (IntAct/BioGRID) [PMID 21145461]; CAPZB (BioGRID) [PMID 35271311].
MRPS23 interacts with CCDC90B (BioGRID) [PMID 32877691]; CDC14B (BioGRID) [PMID 27432908]; CDKN2AIP (BioGRID) [PMID 33961781]; CELF1 (BioGRID) [PMID 29395067]; CEP250 (BioGRID) [PMID 23443559]; CEP57 (BioGRID) [PMID 23443559]; CEP76 (BioGRID) [PMID 23443559]; CGAS (BioGRID) [PMID 30471916]; CHCHD1 (IntAct/BioGRID) [PMID 32737313, 32877691]; CLK3 (IntAct/BioGRID) [PMID 32707033]; CLPP (BioGRID) [PMID 31056398, 32628020]; COPS5 (IntAct/BioGRID) [PMID 21145461]; COQ8A (IntAct/BioGRID) [PMID 32707033]; COX15 (BioGRID) [PMID 32877691]; COX8A (BioGRID) [PMID 34079125]; CPSF6 (BioGRID) [PMID 35271311]; CRYZ (BioGRID) [PMID 32877691]; CS (BioGRID) [PMID 32877691, 34079125]; CSNK2A2 (BioGRID) [PMID 35271311]; CTPS2 (BioGRID) [PMID 33961781]; CUL1 (IntAct/BioGRID) [PMID 21145461]; CUL3 (IntAct/BioGRID) [PMID 21145461, 35563538]; CYB5R1 (BioGRID) [PMID 31536960]; DAP3 (IntAct/BioGRID) [PMID 24981860, 26344197, 32737313, 33961781]; DCUN1D1 (IntAct/BioGRID) [PMID 21145461].
MRPS23 interacts with DDRGK1 (BioGRID) [PMID 32807901]; DDX28 (BioGRID) [PMID 32877691]; DDX55 (BioGRID) [PMID 33961781]; DHX30 (BioGRID) [PMID 32877691, 33961781]; DNAJA1 (BioGRID) [PMID 35831314]; DNAJA3 (BioGRID) [PMID 33957083]; DNAJC15 (BioGRID) [PMID 33957083]; DNAJC19 (BioGRID) [PMID 33957083]; DNAJC21 (BioGRID) [PMID 33957083]; DNAJC28 (BioGRID) [PMID 33957083]; DNAJC4 (BioGRID) [PMID 33957083]; DOT1L (BioGRID) [PMID 35850772]; DYNLL1 (BioGRID) [PMID 24981860]; E4F1 (IntAct/BioGRID) [PMID 28514442, 33961781]; EFTUD2 (BioGRID) [PMID 28515276]; EIF4B (BioGRID) [PMID 29228324]; ELAVL1 (BioGRID) [PMID 29395067]; ENG (IntAct/BioGRID) [PMID 31540324]; ERAL1 (BioGRID) [PMID 33961781]; ERBB3 (IntAct/BioGRID) [PMID 24189400]; ESR1 (IntAct/BioGRID) [PMID 31527615]; ESR2 (BioGRID) [PMID 29509190]; ETV3 (IntAct/BioGRID) [PMID 35140242]; EXD2 (BioGRID) [PMID 32877691]; FAM120A (BioGRID) [PMID 33961781].
MRPS23 interacts with FASTKD2 (BioGRID) [PMID 32877691]; FASTKD3 (BioGRID) [PMID 32877691]; FASTKD5 (BioGRID) [PMID 32877691]; FBL (IntAct/BioGRID) [PMID 29568061]; FBXW11 (BioGRID) [PMID 25900982]; FHIP1B (IntAct) [PMID 34882091]; FHIP2B (IntAct) [PMID 34882091]; FLT4 (IntAct/BioGRID) [PMID 35384245]; FN1 (IntAct/BioGRID) [PMID 19738201]; FZR1 (BioGRID) [PMID 33306668]; GADD45GIP1 (IntAct) [PMID 32737313]; GATD3 (BioGRID) [PMID 32877691]; GFM1 (IntAct/BioGRID) [PMID 32737313, 32877691]; GFM2 (BioGRID) [PMID 32877691]; GID4 (BioGRID) [PMID 33961781]; GNL2 (BioGRID) [PMID 33961781]; GRSF1 (BioGRID) [PMID 29395067, 32877691]; GSC2 (IntAct/BioGRID) [PMID 32296183]; H1-4 (BioGRID) [PMID 35831314]; H3C1 (IntAct/BioGRID) [PMID 29568061]; H3C10 (IntAct/BioGRID) [PMID 29568061]; H3C11 (IntAct/BioGRID) [PMID 29568061]; H3C12 (IntAct/BioGRID) [PMID 29568061]; H3C2 (IntAct/BioGRID) [PMID 29568061]; H3C3 (IntAct/BioGRID) [PMID 29568061].
MRPS23 interacts with H3C4 (IntAct/BioGRID) [PMID 29568061]; H3C6 (IntAct/BioGRID) [PMID 29568061]; H3C7 (IntAct/BioGRID) [PMID 29568061]; H3C8 (IntAct/BioGRID) [PMID 29568061]; HDAC6 (BioGRID) [PMID 35676659]; HEXIM1 (BioGRID) [PMID 29845934]; HINT2 (BioGRID) [PMID 32877691]; HMGB1 (IntAct/BioGRID) [PMID 29721183]; HNF4A (BIND) [PMID 14988562]; HNRNPA1 (BioGRID) [PMID 25324306, 26186194, 33961781]; HNRNPA1L2 (BioGRID) [PMID 33961781]; HNRNPL (BioGRID) [PMID 35271311]; HSCB (BioGRID) [PMID 33957083]; HSD17B8 (BioGRID) [PMID 26186194]; HSPA1A (BioGRID) [PMID 32687490]; HSPA1B (BioGRID) [PMID 32687490]; HSPA7 (BioGRID) [PMID 32687490]; HSPA8 (BioGRID) [PMID 35831314]; HSPB1 (IntAct/BioGRID) [PMID 25277244]; HSPD1 (IntAct/BioGRID) [PMID 29568061]; IGF2BP1 (BioGRID) [PMID 29395067]; IGF2BP2 (BioGRID) [PMID 29395067]; IGF2BP3 (BioGRID) [PMID 33961781]; ILF3 (BioGRID) [PMID 35831314]; IMMP2L (IntAct/BioGRID) [PMID 31617661].
MRPS23 interacts with INSRR (IntAct/BioGRID) [PMID 35384245]; ITGA4 (BioGRID) [PMID 22623428]; KCNK3 (IntAct) [PMID 36012204]; KLF12 (IntAct/BioGRID) [PMID 35140242]; KLF15 (IntAct/BioGRID) [PMID 35140242]; KLF16 (IntAct/BioGRID) [PMID 35140242]; KLF4 (IntAct/BioGRID) [PMID 35140242]; L1TD1 (IntAct) [PMID 25702638]; LARP7 (BioGRID) [PMID 26725010, 29845934]; LHX2 (IntAct/BioGRID) [PMID 35140242]; LONP1 (BioGRID) [PMID 32877691]; LRPPRC (BioGRID) [PMID 32877691]; MAFB (BioGRID) [PMID 31822558]; MAK (IntAct/BioGRID) [PMID 32707033]; MAP2K7 (IntAct/BioGRID) [PMID 32707033]; MAP4K3 (BioGRID) [PMID 32640226]; MARK3 (IntAct/BioGRID) [PMID 32707033]; MAST1 (IntAct/BioGRID) [PMID 32707033]; MCAT (BioGRID) [PMID 33961781]; MCU (BioGRID) [PMID 32877691]; MCUB (BioGRID) [PMID 32877691]; MCUR1 (BioGRID) [PMID 32877691]; MDH2 (BioGRID) [PMID 32877691]; MEPCE (BioGRID) [PMID 29845934]; METTL15 (BioGRID) [PMID 32877691].
MRPS23 interacts with METTL17 (BioGRID) [PMID 32877691, 33961781]; MEX3B (BioGRID) [PMID 29395067]; MGME1 (BioGRID) [PMID 33961781]; MGST3 (IntAct) [PMID 29568061]; MOV10 (BioGRID) [PMID 22658674]; MRM1 (BioGRID) [PMID 29568061]; MRPL10 (IntAct) [PMID 32737313]; MRPL11 (IntAct/BioGRID) [PMID 32737313, 32877691]; MRPL12 (IntAct) [PMID 32737313]; MRPL13 (IntAct) [PMID 32737313]; MRPL14 (IntAct) [PMID 32737313]; MRPL15 (IntAct) [PMID 32737313]; MRPL16 (IntAct) [PMID 32737313]; MRPL17 (IntAct) [PMID 32737313]; MRPL19 (IntAct) [PMID 32737313]; MRPL2 (IntAct) [PMID 32737313]; MRPL20 (IntAct) [PMID 32737313]; MRPL21 (IntAct) [PMID 32737313]; MRPL23 (IntAct) [PMID 32737313]; MRPL24 (IntAct) [PMID 32737313]; MRPL27 (IntAct) [PMID 32737313]; MRPL28 (IntAct) [PMID 32737313]; MRPL3 (IntAct) [PMID 32737313]; MRPL30 (IntAct) [PMID 32737313]; MRPL32 (IntAct) [PMID 32737313].
MRPS23 interacts with MRPL33 (IntAct) [PMID 32737313]; MRPL34 (IntAct) [PMID 32737313]; MRPL35 (IntAct) [PMID 32737313]; MRPL36 (IntAct) [PMID 32737313]; MRPL37 (IntAct) [PMID 32737313]; MRPL38 (IntAct) [PMID 32737313]; MRPL39 (IntAct) [PMID 32737313]; MRPL4 (IntAct) [PMID 32737313]; MRPL40 (IntAct) [PMID 32737313]; MRPL41 (IntAct) [PMID 32737313]; MRPL42 (IntAct) [PMID 32737313]; MRPL43 (IntAct) [PMID 32737313]; MRPL44 (IntAct) [PMID 32737313]; MRPL45 (IntAct) [PMID 32737313]; MRPL46 (IntAct) [PMID 32737313]; MRPL47 (IntAct) [PMID 32737313]; MRPL48 (IntAct) [PMID 32737313]; MRPL49 (IntAct) [PMID 32737313]; MRPL50 (IntAct) [PMID 32737313]; MRPL51 (IntAct) [PMID 32737313]; MRPL53 (IntAct) [PMID 32737313]; MRPL54 (IntAct) [PMID 32737313]; MRPL55 (IntAct) [PMID 32737313]; MRPL57 (IntAct) [PMID 32737313]; MRPL58 (IntAct/BioGRID) [PMID 20186120, 32737313, 32877691].
MRPS23 interacts with MRPL9 (IntAct) [PMID 32737313]; MRPS10 (IntAct/BioGRID) [PMID 24981860, 32737313, 33961781]; MRPS11 (IntAct/BioGRID) [PMID 28514442, 32737313, 33961781]; MRPS12 (IntAct/BioGRID) [PMID 32737313, 32877691]; MRPS14 (IntAct/BioGRID) [PMID 24981860, 32737313, 33961781]; MRPS15 (IntAct/BioGRID) [PMID 28514442, 32737313, 33961781]; MRPS16 (IntAct/BioGRID) [PMID 24981860, 32737313, 33961781]; MRPS17 (IntAct/BioGRID) [PMID 32737313, 33961781]; MRPS18A (IntAct) [PMID 32737313]; MRPS18B (IntAct/BioGRID) [PMID 32737313, 33961781]; MRPS18C (IntAct/BioGRID) [PMID 32737313, 33961781]; MRPS2 (IntAct/BioGRID) [PMID 24981860, 26186194, 26344197, 28514442, 32737313, 33961781]; MRPS21 (IntAct/BioGRID) [PMID 32737313, 33961781]; MRPS22 (IntAct/BioGRID) [PMID 26344197, 32737313, 33961781]; MRPS24 (IntAct/BioGRID) [PMID 24981860, 32737313, 33961781]; MRPS25 (IntAct/BioGRID) [PMID 32737313, 33961781]; MRPS26 (IntAct/BioGRID) [PMID 32737313, 32877691, 33961781]; MRPS27 (IntAct/BioGRID) [PMID 22939629, 28514442, 31536960, 32737313, 33961781]; MRPS28 (IntAct/BioGRID) [PMID 24981860, 32737313, 33961781]; MRPS30 (IntAct) [PMID 32737313]; MRPS31 (IntAct/BioGRID) [PMID 24981860, 26186194, 26344197, 28514442, 32737313, 33961781]; MRPS33 (IntAct/BioGRID) [PMID 32737313, 33961781]; MRPS34 (IntAct/BioGRID) [PMID 28514442, 31536960, 32737313, 33961781]; MRPS35 (IntAct/BioGRID) [PMID 24981860, 26344197, 32737313, 33961781]; MRPS5 (IntAct/BioGRID) [PMID 26186194, 28514442, 32737313, 33961781].
MRPS23 interacts with MRPS6 (IntAct/BioGRID) [PMID 32737313, 33961781]; MRPS7 (IntAct/BioGRID) [PMID 32737313, 33961781]; MRPS9 (IntAct/BioGRID) [PMID 24981860, 26344197, 32737313, 33961781]; MRRF (BioGRID) [PMID 32877691]; MTA2 (IntAct/BioGRID) [PMID 31980649]; MTERF3 (BioGRID) [PMID 32877691]; MTFMT (BioGRID) [PMID 32877691]; MTG1 (BioGRID) [PMID 32877691]; MTG2 (BioGRID) [PMID 32877691]; MTIF2 (BioGRID) [PMID 32877691]; MTIF3 (BioGRID) [PMID 32877691]; MTNAP1 (BioGRID) [PMID 32877691]; MTRES1 (BioGRID) [PMID 32877691]; MTRF1 (BioGRID) [PMID 32877691]; MTRF1L (BioGRID) [PMID 32877691]; MTRFR (BioGRID) [PMID 32877691]; MYC (BioGRID) [PMID 29467282, 35013218]; MYCN (BioGRID) [PMID 35013218]; NEIL1 (BioGRID) [PMID 33961781]; NGRN (BioGRID) [PMID 32877691]; NOA1 (BioGRID) [PMID 33961781]; NPM1 (BioGRID) [PMID 35271311]; NPM3 (BioGRID) [PMID 35271311]; OTC (BioGRID) [PMID 32877691]; PDHA1 (BioGRID) [PMID 34079125].
MRPS23 interacts with PDK1 (IntAct/BioGRID) [PMID 29568061]; PMPCA (BioGRID) [PMID 32877691]; PMPCB (BioGRID) [PMID 32877691]; POLR1C (IntAct/BioGRID) [PMID 32296183]; POLRMT (BioGRID) [PMID 33961781]; PPAN (IntAct/BioGRID) [PMID 28514442]; PRKN (BioGRID) [PMID 24244333]; PRRC2A (BioGRID) [PMID 29395067]; PSKH1 (IntAct/BioGRID) [PMID 32707033]; PSMD3 (BioGRID) [PMID 35831314]; PSPC1 (BioGRID) [PMID 35271311]; PTCD3 (IntAct/BioGRID) [PMID 24981860, 26344197, 32737313, 33961781]; PTEN (BioGRID) [PMID 31685992]; PTPRR (IntAct/BioGRID) [PMID 31980649]; QARS1 (BioGRID) [PMID 22939629]; RAD18 (BioGRID) [PMID 31076518]; RANBP9 (BioGRID) [PMID 35833506]; RARA (BioGRID) [PMID 35271311]; RBM39 (BioGRID) [PMID 35271311]; RBM42 (BioGRID) [PMID 35271311]; RBMS1 (BioGRID) [PMID 29395067]; RC3H2 (BioGRID) [PMID 30209976]; RECQL4 (BioGRID) [PMID 29229926]; RHOG (BioGRID) [PMID 31871319]; RMND1 (BioGRID) [PMID 32877691].
MRPS23 interacts with RPL17 (BioGRID) [PMID 33961781]; RPL26 (BioGRID) [PMID 33961781]; RPL35 (BioGRID) [PMID 33961781]; RPL6 (BioGRID) [PMID 26186194]; RPS6 (IntAct/BioGRID) [PMID 29568061]; RPS9 (BioGRID) [PMID 33961781]; RPUSD3 (BioGRID) [PMID 32877691]; RPUSD4 (BioGRID) [PMID 32877691]; RUFY1 (BioGRID) [PMID 36282215]; SCO1 (IntAct/BioGRID) [PMID 29568061]; SIRT4 (IntAct) [PMID 25525879]; SLIRP (BioGRID) [PMID 32877691]; SMURF1 (BioGRID) [PMID 23184937, 34662580]; SMURF2 (BioGRID) [PMID 23973329]; SNRNP70 (BioGRID) [PMID 29802200]; SNRPA (BioGRID) [PMID 35271311]; SOX15 (IntAct/BioGRID) [PMID 35140242]; SOX2 (IntAct/BioGRID) [PMID 34732716, 35140242]; SOX6 (IntAct/BioGRID) [PMID 35140242]; SP7 (IntAct/BioGRID) [PMID 35140242]; SPDL1 (BioGRID) [PMID 30258100]; SQSTM1 (BioGRID) [PMID 33545068]; SRRM2 (BioGRID) [PMID 16159877]; SRSF3 (BioGRID) [PMID 33961781]; SRSF7 (BioGRID) [PMID 33961781].
MRPS23 interacts with SSBP1 (IntAct/BioGRID) [PMID 22453275, 32877691]; STRBP (BioGRID) [PMID 33961781]; SUPV3L1 (BioGRID) [PMID 33961781]; SURF1 (BioGRID) [PMID 32877691]; SYK (IntAct/BioGRID) [PMID 32707033]; TACO1 (BioGRID) [PMID 32877691]; TAGLN (IntAct) [PMID 32774160]; TBRG4 (BioGRID) [PMID 32877691]; TEFM (IntAct/BioGRID) [PMID 21278163, 32877691]; TFAM (IntAct/BioGRID) [PMID 22453275, 32877691]; TFB1M (BioGRID) [PMID 33961781]; TIMM29 (BioGRID) [PMID 32877691]; TLX1 (IntAct/BioGRID) [PMID 35140242]; TLX2 (IntAct/BioGRID) [PMID 35140242]; TLX3 (IntAct/BioGRID) [PMID 35140242]; TMEM70 (BioGRID) [PMID 32877691]; TP53 (BioGRID) [PMID 23443559]; TPD52 (BioGRID) [PMID 33961781]; TRA2A (IntAct/BioGRID) [PMID 26186194, 28514442, 33961781]; TRIM28 (BioGRID) [PMID 29955894]; TRIM67 (BioGRID) [PMID 36215168]; TRMT10B (IntAct/BioGRID) [PMID 26186194, 28514442, 33961781]; TRMT61B (IntAct/BioGRID) [PMID 29568061]; TRUB2 (BioGRID) [PMID 32877691]; TSFM (BioGRID) [PMID 32877691].
MRPS23 interacts with TUBGCP3 (BioGRID) [PMID 23443559]; TUBGCP4 (BioGRID) [PMID 23443559]; TUFM (BioGRID) [PMID 32877691]; TULP3 (BioGRID) [PMID 33187986]; UBE2O (BioGRID) [PMID 36273042]; UFL1 (BioGRID) [PMID 32807901]; USHBP1 (IntAct/BioGRID) [PMID 25416956]; VCAM1 (IntAct/BioGRID) [PMID 19738201, 22623428]; VCP (BioGRID) [PMID 23443559]; VHL (IntAct) [PMID 17353931]; VIRMA (BioGRID) [PMID 29507755]; VWA8 (BioGRID) [PMID 32877691]; WDR5 (BioGRID) [PMID 33022573]; XRN2 (BioGRID) [PMID 29395067]; YBX3 (BioGRID) [PMID 33961781]; ZBTB2 (BioGRID) [PMID 33301849]; ZBTB47 (BioGRID) [PMID 33961781]; ZC3H18 (BioGRID) [PMID 29298432]; ZC3HAV1 (BioGRID) [PMID 29395067]; ZFC3H1 (IntAct/BioGRID) [PMID 28514442]; ZNF133 (IntAct/BioGRID) [PMID 28514442]; ZNF324B (IntAct/BioGRID) [PMID 28514442]; ZNF331 (IntAct/BioGRID) [PMID 28514442]; ZNF574 (BioGRID) [PMID 33961781]; ZNF707 (BioGRID) [PMID 26186194].
MRPS23 interacts with ZNF746 (BioGRID) [PMID 25315684]; ZRANB1 (BioGRID) [PMID 35944360].
MRPS23 is in a complex with AURKAIP1 (IntAct) [PMID 14681455, 25838379, 26789594, 27023846]; CHCHD1 (IntAct) [PMID 14681455, 25838379, 26789594, 27023846]; DAP3 (IntAct/CORUM) [PMID 14681386, 14681455, 25838379, 26789594, 27023846]; KGD4 (CORUM) [PMID 14681386]; LACTB (CORUM) [PMID 14681386]; MRPL1 (CORUM) [PMID 14681386]; MRPL10 (CORUM) [PMID 14681386]; MRPL11 (CORUM) [PMID 14681386]; MRPL12 (CORUM) [PMID 14681386]; MRPL13 (CORUM) [PMID 14681386]; MRPL14 (CORUM) [PMID 14681386]; MRPL15 (CORUM) [PMID 14681386]; MRPL16 (CORUM) [PMID 14681386]; MRPL17 (CORUM) [PMID 14681386]; MRPL18 (CORUM) [PMID 14681386]; MRPL19 (CORUM) [PMID 14681386]; MRPL2 (CORUM) [PMID 14681386]; MRPL20 (CORUM) [PMID 14681386]; MRPL21 (CORUM) [PMID 14681386]; MRPL22 (CORUM) [PMID 14681386]; MRPL23 (CORUM) [PMID 14681386]; MRPL24 (CORUM) [PMID 14681386]; MRPL27 (CORUM) [PMID 14681386]; MRPL28 (CORUM) [PMID 14681386]; MRPL3 (CORUM) [PMID 14681386].
MRPS23 is in a complex with MRPL30 (CORUM) [PMID 14681386]; MRPL32 (CORUM) [PMID 14681386]; MRPL33 (CORUM) [PMID 14681386]; MRPL34 (CORUM) [PMID 14681386]; MRPL35 (CORUM) [PMID 14681386]; MRPL36 (CORUM) [PMID 14681386]; MRPL37 (CORUM) [PMID 14681386]; MRPL38 (CORUM) [PMID 14681386]; MRPL39 (CORUM) [PMID 14681386]; MRPL4 (CORUM) [PMID 14681386]; MRPL40 (CORUM) [PMID 14681386]; MRPL41 (CORUM) [PMID 14681386]; MRPL42 (CORUM) [PMID 14681386]; MRPL43 (CORUM) [PMID 14681386]; MRPL44 (CORUM) [PMID 14681386]; MRPL45 (CORUM) [PMID 14681386]; MRPL46 (CORUM) [PMID 14681386]; MRPL47 (CORUM) [PMID 14681386]; MRPL48 (CORUM) [PMID 14681386]; MRPL49 (CORUM) [PMID 14681386]; MRPL50 (CORUM) [PMID 14681386]; MRPL51 (CORUM) [PMID 14681386]; MRPL52 (CORUM) [PMID 14681386]; MRPL53 (CORUM) [PMID 14681386]; MRPL54 (CORUM) [PMID 14681386].
MRPS23 is in a complex with MRPL55 (CORUM) [PMID 14681386]; MRPL9 (CORUM) [PMID 14681386]; MRPS10 (IntAct/CORUM) [PMID 14681386, 14681455, 25838379, 26789594, 27023846]; MRPS11 (IntAct/CORUM) [PMID 14681386, 14681455, 25838379, 26789594, 27023846]; MRPS12 (IntAct/CORUM) [PMID 14681386, 14681455, 25838379, 26789594, 27023846]; MRPS14 (IntAct/CORUM) [PMID 14681386, 14681455, 25838379, 26789594, 27023846]; MRPS15 (IntAct/CORUM) [PMID 14681386, 14681455, 25838379, 26789594, 27023846]; MRPS16 (IntAct/CORUM) [PMID 14681386, 14681455, 25838379, 26789594, 27023846]; MRPS17 (IntAct/CORUM) [PMID 14681386, 14681455, 25838379, 26789594, 27023846]; MRPS18A (CORUM) [PMID 14681386]; MRPS18B (IntAct/CORUM) [PMID 14681386, 14681455, 25838379, 26789594, 27023846]; MRPS18C (IntAct/CORUM) [PMID 14681386, 14681455, 25838379, 26789594, 27023846]; MRPS2 (IntAct/CORUM) [PMID 14681386, 14681455, 25838379, 26789594, 27023846]; MRPS21 (IntAct/CORUM) [PMID 14681386, 14681455, 25838379, 26789594, 27023846]; MRPS22 (IntAct/CORUM) [PMID 14681386, 14681455, 25838379, 26789594, 27023846]; MRPS24 (IntAct/CORUM) [PMID 14681386, 14681455, 25838379, 26789594, 27023846]; MRPS25 (IntAct/CORUM) [PMID 14681386, 14681455, 25838379, 26789594, 27023846]; MRPS26 (IntAct/CORUM) [PMID 14681386, 14681455, 25838379, 26789594, 27023846]; MRPS27 (IntAct/CORUM) [PMID 14681386, 14681455, 25838379, 26789594, 27023846]; MRPS28 (IntAct/CORUM) [PMID 14681386, 14681455, 25838379, 26789594, 27023846]; MRPS30 (CORUM) [PMID 14681386]; MRPS31 (IntAct/CORUM) [PMID 14681386, 14681455, 25838379, 26789594, 27023846]; MRPS33 (IntAct/CORUM) [PMID 14681386, 14681455, 25838379, 26789594, 27023846]; MRPS34 (IntAct/CORUM) [PMID 14681386, 14681455, 25838379, 26789594, 27023846]; MRPS35 (IntAct/CORUM) [PMID 14681386, 14681455, 25838379, 26789594, 27023846].
MRPS23 is in a complex with MRPS5 (IntAct/CORUM) [PMID 14681386, 14681455, 25838379, 26789594, 27023846]; MRPS6 (IntAct/CORUM) [PMID 14681386, 14681455, 25838379, 26789594, 27023846]; MRPS7 (IntAct/CORUM) [PMID 14681386, 14681455, 25838379, 26789594, 27023846]; MRPS9 (IntAct/CORUM) [PMID 14681386, 14681455, 25838379, 26789594, 27023846]; PTCD3 (IntAct) [PMID 14681455, 25838379, 26789594, 27023846].